# translation repressor activity, nucleic acid binding

Organism: Homo sapiens
Source: Harmonizome dataset GO Molecular Function Annotations
Set type: molecular function
Association: gene-molecular function associations from curated gene annotations
Measurement: association by literature curation

Antagonizes the ribosome-mediated translation of mRNA into a polypeptide via direct binding (through a selective and non-covalent interaction) to nucleic acid. (Gene Ontology, GO_0000900)

Genes (9):
- CELF1 (CUGBP Elav-like family member 1)
- ZNF540 (zinc finger protein 540)
- CPEB2 (cytoplasmic polyadenylation element binding protein 2)
- CPEB1 (cytoplasmic polyadenylation element binding protein 1)
- CPEB3 (cytoplasmic polyadenylation element binding protein 3)
- PURA (purine rich element binding protein A)
- CELF4 (CUGBP Elav-like family member 4)
- RARA (retinoic acid receptor alpha)
- PAIP2B (poly(A) binding protein interacting protein 2B)

Link: http://amigo.geneontology.org/amigo/term/GO:0000900
